Experiment (factor, PMID, method, cell type, species): ESR1 17901129 CHIPCHIP LIVER MOUSE
Species: Mus musculus (genes given as human orthologs)
Database: ChEA3, literature ChIP-seq library
Content: genes bound by the factor in one published ChIP-seq study

Putative targets (411):
MT2A PROC SEPHS2 AHCYL1 CAPN8 SH2D4A FGB NRIP1 RNPEP GOT2 SAA1 SLC35A5 PELO TMEM14C HAL STAT3 PPARGC1A HSD17B11 OXA1L PDCL3 NFE2L1 SAA4 MAP4K4 COXFA4 CHD3
LGI4 ATP5MG NQO2 RABEP1 EIF3D PRKAA2 LRP1 PRDX6 NFIC XBP1 ETNPPL PTBP1 MRPL43 BCL6 GOT1 EEF1B2 RPL15 CLIP1 CYP2R1 ABCB6 PIK3AP1 SLC38A3 PAWR MIA2 FAAH
ST6GALNAC6 KIFC1 ASPA ABCD2 PSMC4 SERF2 RB1CC1 C1QTNF6 ARHGEF12 CERK EMILIN1 PTPA PTGDS DPP4 SAA3P PLA2G6 SERPINA6 SRSF2 MME KNG1 LCAT TARS1 PIM1 ITIH2 PHF5A
HABP2 TM7SF2 HAGH UBE2R2 C9 NAGS GDE1 CD81 GJB1 FNDC4 SLC25A15 FADS2 GNPNAT1 ECI2 CBS SOX7 CRADD NAA80 GPX7 NAT2 GMFB ACTB CRIP2 SORBS3 ADH1A
RAB9A SIRT3 BIRC5 RPL3 RXRB FGL1 RRBP1 EFNA1 MOCS1 LBP ACAA2 SH3BP5 PCSK4 PIM3 KYNU APOF IGFBP1 CPN1 LIMS2 ZHX3 PCMT1 CRAT GDF15 ALDH2 CYP26A1
IDH1 GALM TAT ASS1 EIF4EBP3 SEMA4A LEAP2 EDEM1 SIGMAR1 ATF6 NDRG2 NKIRAS1 MLF2 XDH GNS CDC42EP1 IKBKG SLC26A8 SMOC1 NUDT7 PDHA1 CISH NDUFS1 PLG S1PR5
DHRS7 COQ8A H4C14 SLC12A4 TTR SLC40A1 VWA2 TREH ECHDC3 TFF3 SDSL RABGGTB SEC14L4 APOA2 GPT SLC39A7 SPRY4 ACOT4 SDHB HEY2 SH3GLB1 POLR1D NR1H4 ERN1 POLR1F
IL17RA IRF2BP2 NUP58 RDH5 BSG RNF5 ETFB FKBP4 HYAL1 UOX TM6SF2 PCTP TNFAIP2 PSEN2 EI24 CHUK TTPA SDC4 SERPIND1 OSBPL1A SIRT7 ADAMTS6 ABHD14A DPAGT1 ASGR2
DUSP12 PLK3 NGEF MARVELD1 MGST1 FAH RAD51D CENPA NANS CRY1 SLC22A4 MKLN1 MAPK14 ECHS1 CRYBB3 PSMD13 SLC22A6 GPRC5C AKAP1 IFRD2 SAR1B GPT2 FABP9 SEMA4G BNIP1
P2RY2 PCCA LECT2 PSMB10 ACOX1 FMO2 WEE1 ITIH1 PI4K2A ABHD2 PROZ DDIT3 ABCG5 AGPAT1 TWNK PICALM NUDT12 ACO2 GATA6 SDS EPAS1 HSD17B2 CYP27A1 GPR37L1 CHD1L
QPRT SPO11 C3 E2F3 GNMT KIFC3 SLC35D1 SNAI3 CPT1A RAP1A NSMF LYN LNX2 LZTS2 SLPI SLC16A10 ICAM4 LSM10 SLC17A1 CYP17A1 PDE4C DDC DNASE2B RWDD3 RNMT
SOD1 HJV NNMT SERPINA11 PTDSS2 ARRDC4 SERPINC1 INSIG2 ACLY MOCS2 G6PC1 KMO CPEB4 BPHL TEC GCAT UBB PPARA CXCL1 SPP2 MPZL2 ETFA SLC29A1 RORC LGALS9
ARHGEF19 PPIA TYMP NR0B2 MAT1A STAT2 PLSCR2 PER1 MKNK2 LITAF RCAN2 DHCR24 GNGT1 ABCG8 KCTD15 CRP PPP1R3B CITED2 ABCB11 CXCL12 OPTN SLC25A19 MAB21L2 HYAL3 SLC39A8
ASGR1 CS CXCL9 CRLF3 B2M PLRG1 EEF2 PDK4 LRG1 SEC14L2 GC THAP1 CPB2 DUSP16 NAP1L1 AKT2 MAP2K7 PEX14 MYBBP1A AFP FXYD7 RCHY1 SAA2 AHCY VPREB3
MLXIPL MTUS1 TRIM11 TM4SF4 ADGRA3 KIF1B PCK1 CES3 ACOX2 FRAT1 SH3PXD2A GPAM ACSL5 BMP2K NR1I3 ADRA1B SULT1A1 HSD17B8 DFFA SLC16A6 FBF1 FGG ETNK2 ARHGAP12 NT5E
MYD88 GPLD1 PEMT AS3MT MOB3B PAH DEDD ICAM5 NFIL3 HGD KHK NEK8 LIPC DAP MTHFD1 CTSB RUNDC3A C2CD2L GSTA1 PANK1 SLC20A2 EXT1 UMPS PROS1 SLC19A2
HNF1A STUB1 FBXO31 COBL POLRMT ATG3 GCLM COX7A2L GRHPR DSC2 ABHD11
